Gene group: Condensin ii (COND-II)
Species: Drosophila melanogaster
Database: FlyBase gene groups
Identifier: FBgg0000108
Parent terms: subgroup of Condensin (COND)

Members (4):
- Cap-D3 (Chromosome associated protein D3)
- Cap-H2 (Chromosome associated protein H2)
- glu (gluon)
- SMC2 (Structural maintenance of chromosomes 2)
